GM-CSF
Homo sapiens, Institute of Bioinformatics, Enrichment Map gene sets

Genes (54):
- MAP2K2 (mitogen-activated protein kinase kinase 2)
- CHUK (component of inhibitor of nuclear factor kappa B kinase complex)
- MAPK1 (mitogen-activated protein kinase 1)
- GANAB (glucosidase II alpha subunit)
- CSF2 (colony stimulating factor 2)
- CREB1 (cAMP responsive element binding protein 1)
- CCT5 (chaperonin containing TCP1 subunit 5)
- PARK7 (Parkinsonism associated deglycase)
- PTPRC (protein tyrosine phosphatase receptor type C)
- GRB2 (growth factor receptor bound protein 2)
- TGFBR3 (transforming growth factor beta receptor 3)
- STAT5B (signal transducer and activator of transcription 5B)
- RAF1 (Raf-1 proto-oncogene, serine/threonine kinase)
- PFN1 (profilin 1)
- PRKCA (protein kinase C alpha)
- CSF2RA (colony stimulating factor 2 receptor subunit alpha)
- SHC1 (SHC adaptor protein 1)
- MAP2K1 (mitogen-activated protein kinase kinase 1)
- MAPK9 (mitogen-activated protein kinase 9)
- PIK3R1 (phosphoinositide-3-kinase regulatory subunit 1)
- MAP2K6 (mitogen-activated protein kinase kinase 6)
- SH2B2 (SH2B adaptor protein 2)
- RPS6KA2 (ribosomal protein S6 kinase A2)
- GSK3B (glycogen synthase kinase 3 beta)
- FES (FES proto-oncogene, tyrosine kinase)
- STAT1 (signal transducer and activator of transcription 1)
- HNRNPH1 (heterogeneous nuclear ribonucleoprotein H1)
- YES1 (YES proto-oncogene 1, Src family tyrosine kinase)
- EZR (ezrin)
- VAV1 (vav guanine nucleotide exchange factor 1)
- TGFB1 (transforming growth factor beta 1)
- PTPN6 (protein tyrosine phosphatase non-receptor type 6)
- SPTAN1 (spectrin alpha, non-erythrocytic 1)
- MAPK8 (mitogen-activated protein kinase 8)
- STAM2 (signal transducing adaptor molecule 2)
- SYK (spleen associated tyrosine kinase)
- STAT3 (signal transducer and activator of transcription 3)
- PIK3R2 (phosphoinositide-3-kinase regulatory subunit 2)
- MAPK14 (mitogen-activated protein kinase 14)
- PRDX3 (peroxiredoxin 3)
- GSK3A (glycogen synthase kinase 3 alpha)
- BAD (BCL2 associated agonist of cell death)
- PXN (paxillin)
- NFKBIA (NFKB inhibitor alpha)
- MAP2K3 (mitogen-activated protein kinase kinase 3)
- MAPK3 (mitogen-activated protein kinase 3)
- CSF2RB (colony stimulating factor 2 receptor subunit beta)
- RPS6KB1 (ribosomal protein S6 kinase B1)
- PLCG1 (phospholipase C gamma 1)
- IKBKB (inhibitor of nuclear factor kappa B kinase subunit beta)
- LYN (LYN proto-oncogene, Src family tyrosine kinase)
- CRKL (CRK like proto-oncogene, adaptor protein)
- CBL (Cbl proto-oncogene)
- PDIA3 (protein disulfide isomerase family A member 3)
